# ZBTB46 (zinc finger and BTB domain containing 46)

Organism: Homo sapiens
Source: ChEA3 tissue library, fibroblast
Content: genes co-expressed with the factor in samples of this tissue

Co-expressed genes (300):
MAMDC4, MRGBP, RPL12P13, DUT, AGBL5, UBE2S, NMT1, HPCA, UQCC3, WNT10A, EIF5AL1, CNNM2, PGP, SPOUT1, RPA3, RP3-445O10.1, LSM3, RP11-179A10.2, SON, AP000568.2, POLR2J, RGS16, UQCR10, RP11-130L8.3, SERF1A,
RPEL1, UPF3AP2, PPP2R5D, NCALD, MPP7, LIMD2, RP4-609E1.2, FSCN3, BUB3, COX7B, SEMA6B, PNRC2P1, C5orf63, GADD45GIP1, MRPS21, YIPF4, RP11-734E19.1, P2RY11, COXFA4, RP11-324H7.1, MRPL17, RBM8A, TMA7, MMP24, ZACN,
HYPK, USP8, DNAJC15, RP11-445P17.6, SNRPD3, C1QL1, RELL1, MSH6, MYCL, POLR2L, APBA2, KNOP1, PHB1, DDX54, MRPL57, CEACAMP6, CASKIN1, RP1-153P14.3, OSBPL6, SNX22, MSH2, LCMT2, ATP5F1E, SUMO2, PFDN4,
COX5B, HEXD, CHAF1A, MEA1, GMFB, SLA2, UQCRFS1, POMP, PPP1R16B, ENSA, H3-3A, RHEB, IGFBPL1, SNRPF, SNRPB2, ELOC, PSMD8, RPS26, PPM1B, MRPS30, TUSC2, MEX3A, NABP1, ACOT13, FAHD2A,
PLTP, TOMM22, C21orf58, ARL3, TSPAN33, TIMM44, DDTL, RTF1, HMGB1P18, MRPS14, RP11-345J4.5, TCEA1P2, GPR62, RPS6KA1, MESP1, TUSC1, ZNF826P, CCDC34, SDHAF2, HES6, RP11-382A20.3, NEDD4L, MED28, GNL3L, TRAF4,
ARHGEF10, NUDCD2, PIAS4, PTCD1, RP11-193F5.4, CIMIP2A, NOL7, ZNF479, CWF19L2, DDA1, ZNF121, PCLAF, AP000344.4, RP11-73B8.2, CHCHD1, NGB, CMSS1, PTPMT1, NTMT1, GID8, PRICKLE4, NSL1, INPP4A, ZNF730, CNIH2,
ATP5MC3, MEX3D, MCMDC2, LIFR, SNRPD1, MIS18A, NDUFB6, FAM222A, MGMT, BLOC1S1, THRSP, NUCKS1, C17orf67, OR2L13, GADD45G, UQCC2, TMEM101, AC092610.12, CISD2, RRP1B, RFC2, RPL7AP58, RP11-95I19.1, VAPA, ARG2,
MRPL57P3, NEUROG2, TTYH2, TMEM97, DISP3, ITGA9, DMAC1, ZFP30, PHF2, POLE4, MXD3, UBE2Q2P8, ERP29, RPP25, RCOR2, C1QTNF2, RP11-313I2.6, ATP1A3, SOD1, DHRSX, NDUFA6, DNAJC19, AL928654.7, KIAA1143, PRPF6,
SNRNP25, KGD4, MTCO1P17, GCSH, XTBD1, HSPA4, MPC1L, SPATS2L, ESCO2, RAD9A, VN1R88P, CTNNBIP1, TMEM223, RPL36AL, ARPC5L, CCDC150, RNF168, LRPPRC, RP11-139E19.2, GKAP1, DHRS2, SERF2, PARD3, OR7H1P, RP11-484L7.1,
RBX1, RSPH9, EME1, ARL5A, LSM4, RCN2, DND1, AKAP8, CRACD, MESD, RP11-665C16.8, BNIP3P30, CABP7, NEUROG3, MTCO3P8, CTD-2561J22.2, NUDC, MTCO2P17, ZSCAN29, SAPCD2, ZBTB18, RBM38, TCHH, FOXD2, CENATAC,
CDK4, ZNF48, C14orf39, CFL1, TFDP2, AFG3L2P1, RHBDL3, CACYBP, TXNL4A, BIRC5, SLC60A2P1, RASL11B, CADM1, PXMP4, SMIM10L1, SOAT2, SFTPA2, SLC9A3P2, SEPTIN6, MSRB1, LRRC10B, ZNF738, RP11-463O9.1, GTF3C1, RRP1,
SEM1, BOLA2, RPL13AP3, COX17, LYAR, ERVK3-1, ATP2A1, RPL35A, CDC6, BRICD5, LAPTM4B, FKBP4P1, MCM3, ZFAND6P1, PTPN1, MTRNR2L4, PTRH1, GRK3, ZNF714, FABP5P11, SALL3, SMDT1, HOXC9, ZNF723, CHD4
